Organism: Homo sapiens
Source: CellMarker 2.0
Tissue: Brain
Condition: normal

Marker genes (5):
- CD3: experiment (PMID 31368890)
- CD4 (CD4 molecule): experiment (PMID 31368890)
- Ki67: experiment (PMID 31368890)
- NFAT: experiment (PMID 31368890)
- PTPRC (protein tyrosine phosphatase receptor type C): reported as CD45; experiment (PMID 31368890)

Cell type: Proliferative CD4+ T cell, Brain
Papers: Multiplexed imaging of immune cells in staged multiple sclerosis lesions by mass cytometry. eLife 2019 (PMID 31368890)
